# cytoplasmic stress granule

Organism: Caenorhabditis elegans
Source: Gene Ontology annotations
Aspect: cellular component
Evidence codes: IBA biological aspect of ancestor; IDA direct assay; IEA electronic annotation

A dense aggregation in the cytosol composed of proteins and RNAs that appear when the cell is under stress.

Genes annotated directly (11):
- casc-3 (Protein CASC3): located in, IEA
- cgh-1 (ATP-dependent RNA helicase cgh-1): is active in, IBA | located in, IDA PMID:24844228
- gtbp-1 (Ras GTPase-activating protein-binding protein gtbp-1): is active in, IBA | located in, IDA PMID:24013546; IEA
- ife-2 (Eukaryotic translation initiation factor 4E-2): located in, IDA PMID:25061667
- laf-1 (ATP-dependent RNA helicase laf-1): located in, IEA
- lsm-1 (U6 snRNA-associated Sm-like protein LSm1): located in, IDA PMID:26150554
- pqn-59 (Prion-like (glutamine/asparagine-rich) domain bearing protein pqn-59): located in, IEA
- sir-2.4 (NAD-dependent protein deacetylase sir-2.4): located in, IDA PMID:24013546
- tiar-1 (Cytotoxic granule-associated RNA binding protein tiar-1;RRM domain-containing protein): is active in, IBA | located in, IDA PMID:25061667; IEA
- tiar-2 (RRM domain-containing protein): is active in, IBA | located in, IDA PMID:25061667
- vbh-1 (RNA helicase): located in, IDA PMID:24844228

Genes annotated directly: is active in, IBA (13):
- ssb-1 (Lupus La protein)
- F57B9.3 (RNA helicase)
- T07F10.3 (RRM domain-containing protein)
- larp-1 (La-related protein 1)
- rnp-9 (RRM domain-containing protein)
- larp-5 (HTH La-type RNA-binding domain-containing protein)
- ddx-19 (RNA helicase)
- inf-1 (Eukaryotic initiation factor 4A)
- pab-1 (Polyadenylate-binding protein)
- stau-1 (DRBM domain-containing protein)
- pab-2 (Polyadenylate-binding protein)
- rle-1 (Regulation of longevity by E3 ubiquitin-protein ligase)
- atx-2 (Ataxin-2 homolog;Sm domain-containing protein)

Identifier: GO:0010494
Synonyms: cytoplasmic mRNP granule; stress granule
Parent terms: is a cytoplasmic ribonucleoprotein granule
